ZNF585A (zinc finger protein 585A)
Homo sapiens, ChEA3 tissue library, brain

Content: genes co-expressed with the factor in samples of this tissue

Co-expressed genes (300):
INSR, MTND3P8, HMGN1P24, ACSM2A, RP11-1003J3.1, MMP21, CFAP69, LDHAL6CP, NDST4, PRR4, ASTN2, HTRA4, RAD51B, CTD-2110K23.1, TECRL, HTN1, CXCR6, AKR1B15, CTD-2313J17.3, ZNF292, RP11-749H20.3, OR2A1, WDPCP, POTEC, PARP15,
TIGD1, RDH16, ALPK1, THOC2, ASB4, TPH2, ARHGAP15, OGA, MTPAP, HTN3, AP002962.1, FRYL, LCLAT1, EYS, AC008072.1, KLHL28, GLYATL1, ZC3H11D, SRSF6, WFDC11, RP11-153M7.3, CYSLTR1, FCRL5, PPP1R11P2, FRK,
TCAF2, TMEM212, PHIP, ZNF638, DDX5, ZNF471, ABCC9, RPAP2, ANKRD20A19P, REXO1L1P, TCF4, RP11-5N19.3, SLFN12L, ADNP, C4BPB, MTCO3P28, STK31, ATP10B, GALR1, IGFL4, ZNF286A, JAK1, MIPOL1, APOL4, SPATA6L,
CCDC122, CSNK1A1, TRAPPC3L, WTAP, ETNK1, MORC4, FAM241A, LINC02898, EYA3, XAF1, REV3L, CHD9, NUDT3, TPTEP1, FSIP2, PPP1R12A, KMT2C, CHRM5, ZNF774, OPHN1, MMS22L, CLN5, PAFAH1B2, ORC4, TEX35,
RPS4XP5, KYNU, EIF4E, RP11-453N18.1, POU5F2, SNRPGP10, ANKRD10, DELEC1, EFCAB3, FAM76A, POGZ, ASB3, UBR5, ACSM2B, MCTP2, MYLK3, MORF4L1, ZNF154, BLOC1S6, DPYSL2, DYNAP, ZNF571, RIMKLB, ABCA9, FER,
RP11-2H8.4, C6orf62, SFT2D2, GADL1, PLEKHH2, PUS7L, ANKRD36C, PATE4, BNIP3L, SHISA9, ACOT11, RP11-568K15.1, SLAMF1, ZNF184, ERVW-1, SIGLEC30P, EFHC1, IGSF11, EPPIN, TOGARAM2, KLRD1, NXNL2, RP11-107K17.2, SPTLC3, FBXO15,
TRA2A, DNHD1, RP11-484L7.2, ZNF793, PPIP5K2, FAM171B, NFIA, INTU, TMEM182, SHC4, ADH4, AL137860.1, ZNF662, CTD-2554C21.2, PRKD3, IL1RAPL1, ABCA6, KIR3DX1, RGPD5, RP11-12A20.7, ZNF518B, CRLF3, PCMTD1, ZSCAN30, UGT2A1,
OLA1P3, RBPJ, RP1-76C18.1, RP11-572P18.1, SYNE2, ZFP30, CDC42BPA, THUMPD1, INO80D, KANSL1, BMS1P1, LECT2, POTEM, LRRC37A2, RAB40AL, EFCAB6, PHC3, C9orf72, IGDCC4, KCNE4, CNOT9, H3-3B, CCDC125, AGO3, FMO5,
TBCK, SSR1, SLC22A25, SULT1B1, SREK1, ATP5F1AP10, CLEC4E, SSBP2, HELB, OGT, CTC-429C10.7, MTERF1, FOXG1, ZNF410, ADAM32, RP11-536C10.3, TMEM236, AC092835.2, XRN1, SRGAP2C, DCTN4, MIER1, RASEF, NIPSNAP3B, SHPRH,
ATP9B, REV1, ZNF670-ZNF695, TSLIG3C, TOB1, RP11-1070B7.3, FBXO43, MIDEAS, PDE6A, RP3-418A9.3, WDR19, MOCOS, SEMA3A, NOPCHAP1, NAIP, ABO, TMEM33, CALM2, REDIC1, TMPRSS13, BSPH1, GGNBP1, MAPK1IP1L, CFLAR, RP11-455G16.1,
UBA6, DMTF1, OPRM1, AL023806.1, CTCFL, SAR1B, SZT2, RP11-325O24.2, WSB1, RPL21P12, IFNA20P, LNPK, CHP2, FAM228B, ARL17A, SLC5A1, RP11-460G11.2, KMT2E, IQCF3, NFIB, CREB5, HSD17B2, EIF4EP1, FANCM, CCDC66,
TSPYL5, SLX4IP, MEGF11, ZNF93, ITK, STMN1, DUOX2, ODF2L, ZMAT1, RANBP17, NOX4, AC109486.1, MTF2, ARID4A, CATSPERB, AC109829.2, SULT1C5P, RP11-74M13.4, RP11-307A17.2, CDKL3, EPM2AIP1, ZNF224, TCEANC, SOX9, PUM2
